TBL1XR1 (TBL1X/Y related 1) (part 4 of 4)
Homo sapiens, GTRD 20.06

Method: at least one ChIP-seq meta-cluster of the factor in the promoter, -1000 to +100 bp from the transcription start site

Bound genes, continued:
RNF181, RNF185, RNF187, RNF19A, RNF19B, RNF207, RNF213, RNF213-AS1, RNF215, RNF216, RNF216P1, RNF220, RNF24, RNF31, RNF32, RNF34, RNF38, RNF43, RNF44, RNF5, RNF6, RNF7, RNFT2, RNGTT, RNH1,
RNMT, RNPEP, RNPEPL1, RNPS1, RNU1-108P, RNU1-19P, RNU11, RNU2-17P, RNU2-2, RNU2-37P, RNU2-63P, RNU4-2, RNU4-59P, RNU4-83P, RNU4ATAC, RNU5A-1, RNU5B-4P, RNU5D-1, RNU5E-4P, RNU5E-6P, RNU5F-1, RNU6-1, RNU6-1039P, RNU6-1160P, RNU6-1216P,
RNU6-1262P, RNU6-1276P, RNU6-169P, RNU6-218P, RNU6-599P, RNU6-645P, RNU6-728P, RNU6-797P, RNU6-8, RNU6-9, RNU6-92P, RNU6-951P, RNU6ATAC, RNU7-1, RNU7-124P, RNU7-27P, RNU7-60P, RNVU1-14, RNVU1-15, RNVU1-19, RNVU1-2, RNVU1-21, RNVU1-22, RNVU1-26, RNVU1-27,
RNVU1-28, RNVU1-2A, RNVU1-3, RNVU1-31, RNVU1-4, RNVU1-6, RNY1, RNY3, RNY3P11, RNY4P10, RO60, ROCK2, ROMO1, ROPN1L, RORA-AS1, RP9P, RPA3, RPAIN, RPE, RPF1, RPF2, RPGR, RPGRIP1L, RPH3AL, RPIA,
RPL10, RPL10A, RPL11, RPL12, RPL13, RPL13A, RPL14, RPL15, RPL17, RPL17-C18orf32, RPL17P2, RPL17P41, RPL18, RPL18A, RPL19, RPL21, RPL21P92, RPL22, RPL22L1, RPL23, RPL23A, RPL23AP7, RPL23AP79, RPL23AP82, RPL24,
RPL26, RPL26L1, RPL26L1-AS1, RPL27, RPL27A, RPL28, RPL29, RPL3, RPL30, RPL30P12, RPL31, RPL31P29, RPL32, RPL32P3, RPL34, RPL34-DT, RPL34P29, RPL35, RPL35AP17, RPL36, RPL36A, RPL36A-HNRNPH2, RPL36AL, RPL36P10, RPL37,
RPL37A, RPL37A-DT, RPL38, RPL39L, RPL4, RPL41, RPL4P6, RPL5, RPL6, RPL7A, RPL7L1, RPL7P25, RPL8, RPL9, RPL9P14, RPL9P24, RPLP0, RPLP2, RPLP2P4, RPN1, RPP14, RPP21, RPP40, RPPH1, RPRD1A,
RPRD1B, RPS10, RPS10-NUDT3, RPS11, RPS12, RPS13, RPS14, RPS15, RPS15A, RPS15AP29, RPS16, RPS17, RPS18, RPS19BP1, RPS2, RPS20, RPS20P28, RPS21, RPS21-DT, RPS23, RPS24, RPS25, RPS25P7, RPS26, RPS27,
RPS27A, RPS28, RPS29, RPS2P36, RPS2P37, RPS3, RPS3A, RPS3AP18, RPS4X, RPS4Y1, RPS5, RPS6, RPS6KA1, RPS6KA5, RPS6KB1, RPS6KB2, RPS6KC1, RPS7, RPS8, RPS9, RPSAP31, RPSAP54, RPTOR, RPUSD2, RPUSD4,
RRAGA, RRAGB, RRAGC, RRAGC-DT, RRAS, RRBP1, RREB1, RRM1, RRM2B, RRN3, RRP1, RRP12, RRP15, RRP1B, RRP36, RRP9, RRS1, RRS1-DT, RSAD1, RSBN1, RSF1, RSL1D1, RSL24D1, RSPH14, RSPH3,
RSPO2, RSPRY1, RSRC2, RSRP1, RTBDN, RTCB, RTEL1, RTEL1-TNFRSF6B, RTF2, RTL10, RTN3, RTN4, RTN4R, RTRAF, RTTN, RUNDC1, RUNX3, RUSC1, RUSC2, RUSF1, RUSF1-DT, RUVBL1, RUVBL1-AS1, RWDD1, RWDD3,
RWDD3-DT, RWDD4, RXRB, S100A1, S100A11, S100A13, S100A2, S100P, S100PBP, S100Z, S1PR1, S1PR4, SACK1A, SACK1D, SACK1E, SACK1G, SACK1H, SACM1L, SAE1, SAFB, SAFB2, SAMD11, SAMD12, SAMD15, SAMD4A,
SAMD4B, SAMM50, SAMSN1, SAMSN1-AS1, SAP30BP, SAR1A, SAR1B, SARAF, SARDH, SART1, SASS6, SAT1, SAT1-DT, SAT2, SAV1, SAXO1, SAXO2, SBDSP1, SBF2, SBNO1, SBNO2, SCAANT1, SCAF1, SCAF11, SCAF4,
SCAF8, SCAI, SCAMP1, SCAMP1-AS1, SCAMP4, SCAND1, SCAND3, SCAP, SCARA5, SCARB1, SCARNA13, SCARNA16, SCARNA17, SCARNA2, SCAT2, SCAT8, SCD, SCFD2, SCG3, SCGB2B2, SCIRT, SCLT1, SCLY, SCMH1, SCN4A,
SCN4B, SCN9A, SCNN1G, SCO1, SCO2, SCP2, SCRIB, SCRN2, SCRN3, SCTR-AS1, SCUBE1, SCYL1, SCYL2P1, SCYL3, SDAD1, SDAD1P1, SDC1, SDC2, SDC4, SDCBP, SDCBP2, SDCBP2-AS1, SDCCAG8, SDE2, SDHA,
SDHAF1, SDHAF3, SDHAP1, SDHAP3, SDHB, SDHC, SDHD, SDR39U1, SDR42E2, SDSL, SEC11A, SEC11C, SEC13, SEC14L1, SEC16A, SEC22A, SEC22B, SEC22C, SEC23A, SEC23A-AS1, SEC23B, SEC23IP, SEC24A, SEC24B, SEC24C,
SEC31A, SEC61A2, SEC61B, SEC62, SECISBP2, SECISBP2L, SECTM1, SEL1L, SELENOF, SELENOH, SELENOI, SELENOK, SELENOOLP, SELENOP, SELENOW, SELPLG, SEMA3B, SEMA4A, SEMA4B, SEMA4C, SEMA6A-AS1, SENP1, SENP2, SENP5, SEPSECS,
SEPTIN1, SEPTIN11, SEPTIN2, SEPTIN5, SEPTIN7P13, SEPTIN7P2, SEPTIN7P9, SEPTIN8, SEPTIN9, SERAC1, SERBP1, SERF2, SERP1, SERPINA1, SERPINA10, SERPINA11, SERPINA6, SERPINB1, SERPINB6, SERPINB8, SERPINB9, SERPINE1, SERPINF1, SERPINH1, SERTAD2,
SERTAD3, SERTAD3-AS1, SESN1, SESN2, SETD1A, SETD3, SETD4, SETD5, SETD9, SETDB1, SETMAR, SETX, SEZ6, SEZ6L2, SF1, SF3A1, SF3A2, SF3A3, SF3B3, SF3B4, SF3B5, SF3B6, SFI1, SFPQ, SFSWAP,
SFT2D1, SFT2D3, SFTA2, SFXN5, SGF29, SGK1, SGO2, SGTA, SH2B1, SH2B3, SH2D2A, SH2D3A, SH2D6, SH3BGRL2, SH3BP1, SH3BP2, SH3D19, SH3GL1, SH3TC1, SH3YL1, SHANK2, SHARPIN, SHBG, SHC1, SHCBP1,
SHF, SHFL, SHISA5, SHLD1, SHMT2, SHOC2, SHPK, SIDT2, SIGIRR, SIGLEC6, SIK2, SIK3, SIKE1, SIL1, SINHCAF, SIPA1, SIPA1L1, SIPA1L3, SIRAL1, SIRAL2, SIRT1, SIRT2, SIRT3, SIRT4, SIRT5,
SIRT6, SIVA1, SIX5, SKA1, SKA2, SKA3, SKAP2, SKI, SKIC2, SKIC8, SKIDA1, SKIL, SKP1, SKP2, SLAMF7, SLBP, SLC11A2, SLC12A2, SLC12A2-DT, SLC12A4, SLC12A8, SLC12A9, SLC13A3, SLC13A5, SLC14A1,
SLC15A3, SLC15A4, SLC16A1, SLC16A11, SLC16A3, SLC17A5, SLC17A9, SLC19A1, SLC19A2, SLC1A1, SLC1A4, SLC1A5, SLC20A1, SLC20A2, SLC22A10, SLC22A23, SLC22A9, SLC24A1, SLC25A1, SLC25A10, SLC25A12, SLC25A13, SLC25A14, SLC25A15, SLC25A16,
SLC25A19, SLC25A20, SLC25A22, SLC25A25, SLC25A3, SLC25A32, SLC25A33, SLC25A36, SLC25A37, SLC25A38, SLC25A39, SLC25A4, SLC25A40, SLC25A42, SLC25A44, SLC25A45, SLC25A46, SLC25A5, SLC25A5-AS1, SLC25A51, SLC25A6, SLC26A11, SLC26A8, SLC27A1, SLC27A4,
SLC27A5, SLC29A3, SLC2A1, SLC2A1-DT, SLC2A13, SLC2A3, SLC2A4, SLC2A4RG, SLC2A5, SLC2A9, SLC30A5, SLC30A6, SLC30A6-DT, SLC30A9, SLC33A1, SLC33A2, SLC35A3, SLC35A4, SLC35A5, SLC35B1, SLC35B2, SLC35B3, SLC35B4, SLC35E1, SLC35F5,
SLC35F6, SLC35H1, SLC36A1, SLC37A2, SLC37A3, SLC38A10, SLC38A2, SLC38A2-AS1, SLC38A4-AS1, SLC38A6, SLC38A7, SLC38A8, SLC38A9, SLC39A1, SLC39A10, SLC39A11, SLC39A13, SLC39A3, SLC39A4, SLC39A6, SLC39A7, SLC39A9, SLC3A2, SLC40A1, SLC41A3,
SLC41A3-AS1, SLC44A1, SLC45A4, SLC48A1, SLC49A3, SLC49A4, SLC4A11, SLC4A1AP, SLC4A2, SLC4A4, SLC51B, SLC5A3, SLC60A1, SLC60A2, SLC60A2-DT, SLC66A1, SLC66A2, SLC67A1, SLC6A12, SLC6A6, SLC71A1, SLC75A1, SLC7A11, SLC7A5, SLC7A5P1,
SLC7A6, SLC7A7, SLC7A8, SLC8A2, SLC9A1, SLC9A6, SLC9A7, SLC9B1, SLC9D1, SLCO2B1, SLEAR, SLF1, SLFN13, SLIRP, SLMAP, SLTM, SLU7, SLX4IP, SLX9, SMAD3, SMAD3-AS1, SMAD4, SMAD5, SMAD6, SMAD7,
SMAP2, SMARCA2, SMARCA4, SMARCAD1, SMARCAD1-DT, SMARCAL1, SMARCC2, SMARCD1, SMARCD2, SMC1A, SMC3, SMC6, SMCHD1, SMCO1, SMDT1, SMG1, SMG1P1, SMG1P3, SMG6, SMG7, SMG7-AS1, SMG8, SMIM12, SMIM13, SMIM14,
SMIM14-DT, SMIM15, SMIM19, SMIM2-AS1, SMIM20, SMIM29, SMO, SMOC1, SMOX, SMPD1, SMPD3, SMPD4, SMPD4BP, SMTN, SMYD3, SMYD5, SNAI1, SNAI3-AS1, SNAP23, SNAP29, SNAP47, SNAPC2, SNAPC3, SNAPC4, SNAPC5,
SND1, SNF8, SNHG1, SNHG10, SNHG11, SNHG12, SNHG15, SNHG16, SNHG17, SNHG19, SNHG20, SNHG25, SNHG29, SNHG3, SNHG31, SNHG32, SNHG5, SNHG7, SNIP1, SNORA13, SNORA16A, SNORA21, SNORA26, SNORA48, SNORA50C,
SNORA57, SNORA78, SNORD101, SNORD104, SNORD118, SNORD12C, SNORD13, SNORD15A, SNORD25, SNORD26, SNORD27, SNORD3J, SNORD42B, SNORD43, SNORD45C, SNORD46, SNORD48, SNORD54, SNORD55, SNORD58B, SNORD59A, SNORD60, SNORD61, SNRK, SNRNP200,
SNRNP25, SNRNP27, SNRNP40, SNRNP48, SNRNP70, SNRPA, SNRPA1, SNRPA1-DT, SNRPB, SNRPB2, SNRPC, SNRPD1, SNRPE, SNRPF, SNRPF-DT, SNRPG, SNTG1, SNU13, SNUPN, SNX1, SNX12, SNX14, SNX17, SNX18, SNX19,
SNX2, SNX24, SNX27, SNX29, SNX32, SOAT1, SOCS1, SOCS2, SOCS2-AS1, SOCS3, SOCS3-DT, SOCS5, SOD1, SOD2, SORBS1, SORD2P, SORL1, SORL1-AS1, SORT1, SOS1, SOX12, SOX2-OT, SOX6, SOX9, SOX9-AS1,
SP1, SP110, SP140, SP140L, SP3, SP4, SP5, SP7, SPACA5, SPACA6, SPACA9, SPAG1, SPAG16, SPAG4, SPAG5, SPAG8, SPAG9, SPAST, SPATA1, SPATA33, SPATA4, SPATA7, SPATS2, SPC25, SPCS1,
SPCS2, SPDYC, SPECC1, SPECC1-DT, SPEF2, SPEN, SPESP1, SPG11, SPG21, SPHK1, SPHK2, SPI1, SPIB, SPIDR, SPIN1, SPINK4, SPIRE2, SPMIP8, SPNS1, SPOP, SPPL2A, SPPL2B, SPPL3, SPRED2, SPRING1,
SPRY1, SPRYD3, SPRYD4, SPRYD7, SPSB3, SPTA1, SPTAN1, SPTB, SPTBN1, SPTBN4, SPTLC1, SPTY2D1, SQLE, SQLE-DT, SQOR, SQSTM1, SRA1, SRARP, SRCAP, SRCAP-AS1, SRCIN1, SRD5A1, SRD5A3-AS1, SREBF1, SREBF2,
SREK1, SREK1IP1, SRF, SRFBP1, SRGAP1, SRGAP2, SRGAP3, SRGN, SRI, SRP19, SRP54, SRP68, SRP72, SRP9, SRPK1, SRPRA, SRRD, SRRM1, SRRM2, SRRM2-AS1, SRRM3, SRRM5, SRRT, SRSF1, SRSF10,
SRSF11, SRSF2, SRSF4, SRSF5, SRSF6, SRSF7, SRXN1, SS18, SS18L1, SS18L2, SSB, SSBP1, SSBP2, SSH1, SSNA1, SSR1, SSR3, SSR4, SSR4P1, SSRP1, SSTR5, SSTR5-AS1, SSU72, SSU72-AS1, SSUH2,
ST20, ST20-MTHFS, ST3GAL1, ST3GAL2, ST3GAL3, ST3GAL5, ST6GAL1, ST6GALNAC1, ST6GALNAC6, ST7-AS1, ST7-OT4, ST7L, ST8SIA6-AS1, STAG1, STAG1-DT, STAG2, STAG3, STAG3L4, STAG3L5P, STAM2, STAP1, STAP2, STAR, STARD10, STARD3,
STARD4, STARD5, STARD7, STAT1, STAT2, STAT3, STAT5A, STAT6, STAU1, STAU2, STAU2-AS1, STC2, STEEP1, STIM1, STIM2, STING1, STK10, STK11, STK17A, STK17B, STK25, STK26, STK32C, STK35, STK38L,
STK4, STK4-DT, STK40, STKLD1, STMN1, STMN3, STMP1, STOM, STOML1, STOML2, STON2, STOX1, STPG1, STRADA, STRADB, STRBP, STRIP1, STRN, STRN3, STT3A, STT3A-AS1, STT3B, STUM, STX10, STX16,
STX16-NPEPL1, STX18, STX18-AS1, STX1A, STX1B, STX3, STX4, STX5, STX5-DT, STX6, STX8, STXBP3, STXBP4, STYXL1, SUB1, SUCLG1, SUCLG2, SUCLG2-DT, SUDS3, SUGCT, SUGP1, SUGT1P4-STRA6LP, SUGT1P4-STRA6LP-CCDC180, SULF2, SULT2A1,
SULT2B1, SULT6B1, SUMF2, SUMO1, SUMO2, SUN1, SUN2, SUPT16H, SUPT3H, SUPT4H1, SUPT5H, SUPT7L, SUPV3L1, SURF1, SURF2, SURF4, SUSD1, SUV39H1, SUV39H2, SVBP, SYAP1, SYBU, SYCE2, SYCE3, SYF2,
SYK, SYMPK, SYN1, SYN3, SYNCRIP, SYNE2, SYNGAP1, SYNM, SYNPO, SYNPO2L-AS1, SYNRG, SYP, SYPL1, SYS1, SYS1-DBNDD2, SYT17, SYT7, SYT9-AS1, SYVN1, SZRD1, SZT2, TAB1, TAB2, TACC1, TACC3,
TACO1, TACR1-AS1, TACSTD2, TADA1, TADA2A, TAF1, TAF11, TAF12, TAF13, TAF1A, TAF1A-AS1, TAF1B, TAF1C, TAF2, TAF3, TAF4, TAF4B, TAF5L, TAF6, TAF6L, TAF7, TAF8, TAF9, TAFA2, TAFA4,
TAGAP-AS1, TAGLN2, TAL1, TAMALIN, TAMM41, TANC1, TANK, TAOK1, TAOK2, TAOK3, TAP1, TAP2, TAPBP, TARBP2, TARDBP, TARS1, TARS2, TAS1R1, TASL, TASOR2, TASP1, TATDN1, TATDN2, TATDN3, TAX1BP1-AS1,
TBC1D1, TBC1D10C, TBC1D13, TBC1D14, TBC1D15, TBC1D16, TBC1D17, TBC1D19, TBC1D20, TBC1D22A, TBC1D22B, TBC1D24, TBC1D25, TBC1D2B, TBC1D4, TBC1D5, TBC1D8, TBC1D8-AS1, TBCC, TBCCD1, TBCD, TBCEL, TBCK, TBILA, TBL1X,
TBL1XR1, TBL2, TBL3, TBP, TBPL1, TBX1, TBX18, TBX3, TBX6, TCAF1, TCAIM, TCAM1P, TCEA1, TCEA2, TCEA3, TCEANC, TCEANC2, TCF12, TCF25, TCF3, TCF4, TCF7, TCF7L2, TCFL5, TCHP,
TCIRG1, TCP1, TCP11L2, TCTN1, TCTN3, TDG, TDRD7, TEAD1, TEAD2, TECPR1, TEDC1, TEDC2-AS1, TEFM, Telomerase-vert, TEN1, TEN1-CDK3, TENT2, TENT4A, TENT4B, TEP1, TEPSIN, TERC, TERF1, TERF2, TESMIN,
TET1, TET3, TEX2, TEX264, TEX38, TF, TFAM, TFAP4, TFB2M, TFCP2, TFE3, TFEB, TFIP11, TFIP11-DT, TFPT, TFR2, TFRC, TG, TGFA, TGFB1I1, TGFBI, TGIF1, TGIF2, TGIF2-RAB5IF, TGM2,
TGOLN2, TGS1, TH2LCRR, THADA, THAP1, THAP11, THAP12, THAP3, THAP4, THAP5, THAP7, THAP7-AS1, THAP8, THAP9, THAP9-AS1, THBS1, THBS3, THBS4, THEM4, THEM6, THEMIS2, THNSL1, THOC1, THOC2, THOC5,
THOC6, THOP1, THRAP3, THTPA, THUMPD1, THUMPD3, THUMPD3-AS1, THYN1, TIA1, TICAM1, TICAM2, TIGAR, TIGD1, TIGD2, TIGD5, TIGD6, TIGD7, TIMCC, TIMELESS, TIMM10, TIMM10B, TIMM13, TIMM21, TIMM22, TIMM23,
TIMM29, TIMM44, TIMM50, TIMM8B, TIMM9, TIMMDC1, TINAGL1, TIPARP, TIPE1, TIPIN, TIPRL, TJAP1, TJP1, TJP3, TK1, TK2, TKFC, TKT, TLCD1, TLCD3B, TLCD4, TLCD4-RWDD3, TLDC2, TLE1, TLE1-DT,
TLE2, TLE3, TLE4, TLE6, TLK1, TLK2, TLN1, TLR1, TLR5, TLR6, TM2D1, TM2D3, TM4SF19-AS1, TM4SF5, TM7SF2, TM7SF3, TM9SF2, TM9SF4, TMA16, TMA7, TMBIM1, TMBIM4, TMBIM6, TMC4, TMC5-AS1,
TMC6, TMC7, TMC8, TMCC2, TMCC3, TMCO1, TMCO6, TMED1, TMED10, TMED2, TMED5, TMED7, TMED7-TICAM2, TMED8, TMED9, TMEM101, TMEM106B, TMEM11, TMEM11-DT, TMEM115, TMEM116, TMEM120B, TMEM121, TMEM123, TMEM123-DT,
TMEM127, TMEM128, TMEM129, TMEM131, TMEM131L, TMEM134, TMEM135, TMEM138, TMEM140, TMEM147, TMEM147-AS1, TMEM14B, TMEM14B-DT, TMEM14C, TMEM150A, TMEM150B, TMEM156, TMEM160, TMEM161B, TMEM161B-DT, TMEM167B, TMEM168, TMEM169, TMEM170A, TMEM170B,
TMEM175, TMEM177, TMEM179B, TMEM18, TMEM18-DT, TMEM181, TMEM183A, TMEM186, TMEM187, TMEM198, TMEM198B, TMEM201, TMEM203, TMEM208, TMEM209, TMEM214, TMEM217, TMEM222, TMEM223, TMEM229B, TMEM230, TMEM237, TMEM242, TMEM243, TMEM245,
TMEM248, TMEM25, TMEM255A, TMEM259, TMEM263, TMEM263-DT, TMEM266-AS1, TMEM267, TMEM268, TMEM277P, TMEM30A-DT, TMEM33, TMEM37, TMEM39A, TMEM41A, TMEM41B, TMEM42, TMEM43, TMEM50B, TMEM51, TMEM51-AS1, TMEM59, TMEM60, TMEM63B, TMEM64,
TMEM68, TMEM69, TMEM70, TMEM72-AS1, TMEM74B, TMEM80, TMEM82, TMEM86A, TMEM87A, TMEM87B, TMEM9, TMEM91, TMEM9B, TMF1, TMPO, TMPO-AS1, TMPPE, TMPRSS4, TMSB10, TMT1A, TMTC3, TMTC4, TMUB2, TMX2, TMX2-CTNND1,
TNC, TNF, TNFAIP1, TNFAIP2, TNFAIP3, TNFAIP8, TNFRSF10B, TNFRSF10D, TNFRSF12A, TNFRSF13C, TNFRSF17, TNFRSF18, TNFRSF19, TNFRSF1B, TNFRSF21, TNFRSF4, TNFRSF8, TNFSF14, TNFSF9, TNIK, TNIP1, TNIP2, TNKS, TNNI2, TNNT1,
TNPO1, TNPO2, TNPO3, TNRC18, TNRC6A, TNRC6B, TNRC6C, TNRC6C-AS1, TNS1, TNS3, TNS4, TOB1, TOB1-AS1, TOB2, TOE1, TOGARAM1, TOM1, TOM1L2, TOMM20, TOMM22, TOMM40, TOMM5, TOMM6, TOMM70, TOP3B,
TOR1A, TOR1AIP1, TOR1B, TOR2A, TOR4A, TOX4, TP53, TP53BP2, TP53I3, TP53INP1, TP53INP2, TPCN1, TPD52, TPD52L2, TPGS2, TPI1, TPI1P2, TPK1, TPM1, TPM3, TPM4, TPP1, TPP2, TPPP3, TPR,
TPRA1, TPRKB, TPRN, TPT1, TPTE2-AS1, TPTEP1, TRA2A, TRA2B, TRABD, TRADD, TRAF2, TRAF3IP3, TRAF4, TRAF7, TRAFD1, TRAIP, TRAK2, TRAM1, TRAP1, TRAPPC10, TRAPPC11, TRAPPC14, TRAPPC2B, TRAPPC2L, TRAPPC3,
TRAPPC4, TRAPPC5, TRAPPC6B, TRAPPC8, TRAPPC9, TRCR1, TRDMT1, TREX1, TREX2, TRGV7, TRIAP1, TRIB1, TRIB3, TRIM11, TRIM13, TRIM22, TRIM25, TRIM27, TRIM28, TRIM31, TRIM33, TRIM34, TRIM35, TRIM37, TRIM39,
TRIM4, TRIM41, TRIM44, TRIM47, TRIM50, TRIM52, TRIM58, TRIM59, TRIM59-IFT80, TRIM6, TRIM6-TRIM34, TRIM69, TRIM7, TRIP10, TRIP12, TRIP13, TRIP4, TRIP6, TRIR, TRMO, TRMT1, TRMT10A, TRMT10C, TRMT112, TRMT13,
TRMT2A, TRMT44, TRMT5, TRMT6, TRMT61B, TRMU, TRNAU1AP, TRNP1, TRNT1, TRPC4AP, TRPC6P5, TRPM4, TRPS1, TRPV2, TRPV3, TRUB1, TRUB2, TSACC, TSC1, TSC2, TSC22D1, TSC22D2, TSC22D3, TSC22D4, TSEN15,
TSEN34, TSEN54, TSFM, TSG101, TSGA10, TSKU, TSKU-AS1, TSLIG1, TSLIG2, TSLIG3B, TSLIG3C, TSN, TSNARE1, TSNAX, TSNAX-DISC1, TSNAX-DT, TSNAXIP1, TSPAN1, TSPAN10, TSPAN18, TSPAN19, TSPAN31, TSPAN4, TSR1, TSR2,
TSR3, TSSC4, TTBK1, TTC1, TTC12, TTC12-DT, TTC13, TTC14, TTC14-DT, TTC16, TTC17, TTC19, TTC21A, TTC21B, TTC23, TTC23L, TTC23L-AS1, TTC28-AS1, TTC3, TTC31, TTC32, TTC33, TTC36-AS1, TTC38, TTC39A,
TTC4, TTC41P, TTF1, TTI1, TTI2, TTLL1, TTLL11, TTLL4, TTLL5, TUBA1B, TUBA1C, TUBA3FP, TUBA4A, TUBB2A, TUBB4B, TUBD1, TUBE1, TUBGCP2, TUBGCP3, TUBGCP5, TUBGCP6, TUFM, TULP3, TUT1, TVP23A,
TVP23B, TVP23C, TVP23C-CDRT4, TWF2-DT, TWNK, TXLNA, TXLNG, TXN, TXNDC11, TXNDC12, TXNDC17, TXNDC2, TXNDC9, TXNIP, TXNL1, TXNL4A, TXNRD1, TXNRD2, TYMP, TYW1B, TYW3, TYW5, TZMP1, U2AF2, U2SURP,
U2SURP-AS1, U47924.1, U47924.2, U62631.1, U91324.1, UAP1, UBA52, UBA7, UBAC1, UBAC2, UBAC2-AS1, UBALD1, UBALD2, UBAP1, UBAP2, UBAP2L, UBASH3A, UBB, UBC, UBE2A, UBE2B, UBE2D2, UBE2D3, UBE2D4, UBE2E1,
UBE2E3, UBE2F, UBE2F-SCLY, UBE2G2, UBE2H, UBE2I, UBE2J1, UBE2J2, UBE2K, UBE2L3, UBE2M, UBE2O, UBE2Q1, UBE2Q2P1, UBE2S, UBE2V1, UBE2V1P4, UBE2V2, UBE2W, UBE2Z, UBE3A, UBE4A, UBE4B, UBFD1, UBIAD1,
UBL3, UBL5, UBL7, UBL7-DT, UBN1, UBN2, UBOX5, UBP1, UBQLN1, UBQLN1-AS1, UBQLN4, UBR2, UBR3, UBR4, UBR5, UBTF, UBXN10-AS1, UBXN11, UBXN2A, UBXN6, UBXN7, UCHL5, UCK1, UCKL1, UCP2,
UFC1, UFD1, UFL1, UFSP2, UGCG, UGDH, UGDH-AS1, UGGT1, UGGT2, UGP2, UGT2A3, UGT2B4, UGT2B7, UHMK1, UHRF2, UIMC1, ULK3, ULK4, UMAD1, UMODL1, UMPS, UNC13D, UNC45A, UNC50, UNC93A,
UNC93B1, UNK, UNKL, UPF2, UPF3A, UPK2, UPP1, UPP2, UQCC1, UQCC4, UQCC5, UQCC6, UQCRB, UQCRB-AS1, UQCRC1, UQCRC2, UQCRFS1-DT, UQCRH, UQCRQ, URB1, URB2, URGCP, UROD, UROS, USB1,
USE1, USF2, USP1, USP10, USP12, USP14, USP15, USP16, USP19, USP2, USP2-AS1, USP20, USP22, USP25, USP28, USP3, USP30, USP31, USP32, USP34, USP34-DT, USP35, USP36, USP37, USP38,
USP38-DT, USP39, USP40, USP42, USP45, USP47, USP48, USP49, USP53, USP6NL, USP7, USP8, USP9X, USPL1, UST, UTP11, UTP14A, UTP15, UTP23, UTP25, UTP3, UTP4, UTRN, UTS2B, UXS1,
VAC14, VAMP1, VAMP2, VAMP4, VAMP7, VAPA, VARS1, VARS2, VASN, VASP, VAT1, Vault-3, VCF1, VCF2, VCL, VCPIP1, VCPKMT, VDAC1P13, VDAC2, VDAC3, VDR, VEGFA, VEZF1, VGF, VIL1,
VILL, VIM, VIPAS39, VIRMA, VIRMA-DT, VKORC1, VLDLR-AS1, VMA12, VMP1, VN1R13P, VNN2, VNN3P, VPS11, VPS13B, VPS13B-DT, VPS13C, VPS13D, VPS18, VPS25, VPS26A, VPS26C, VPS28, VPS29, VPS33A, VPS33B,
VPS33B-DT, VPS35L, VPS36, VPS37A, VPS37B, VPS37C, VPS37D, VPS41, VPS45, VPS4B, VPS50, VPS51, VPS52, VPS53, VPS54, VPS72, VPS9D1, VRK1, VRTN, VSIG10, VSIR, VSNL1, VTRNA1-1, VTRNA1-2, VTRNA1-3,
VTRNA2-1, VWA7, WAC, WAPL, WAPL-DT, WARS1, WARS2, WARS2-AS1, WASF1, WASHC2A, WASHC2C, WASHC2FP, WASHC4, WASHC5, WASL, WASL-DT, WBP2, WBP4, WDFY1, WDFY2, WDFY4, WDHD1, WDPCP, WDR1, WDR11,
WDR11-DT, WDR13, WDR18, WDR20, WDR24, WDR25, WDR27, WDR3, WDR31, WDR33, WDR36, WDR37, WDR38, WDR4, WDR41, WDR43, WDR45B, WDR46, WDR47, WDR48, WDR5, WDR53, WDR55, WDR59, WDR6,
WDR62, WDR7, WDR70, WDR74, WDR75, WDR81, WDR82, WDR87, WDTC1, WEE1, WEE2-AS1, WFDC3, WFIKKN1, WHR1, WIPF1, WIPF2, WIPI1, WIZ, WNK1, WNK4, WNT1, WNT2B, WRAP53, WRN, WRNIP1,
WSB1, WSB2, WT1-AS, WTAP, WTIP, WWC2, WWC2-AS1, WWOX, WWP1, WWP2, XAB2, XBP1, XIST, XKR9, XNDC1N, XPO1, XPO4, XPO5, XPO6, XPO7, XPOT, XRCC2, XRCC6, XRN1, XRN2,
XRRA1, XTBD1, XXYLT1, XYLB, YAF2, YARS1, YBEY, YBX1, YDJC, YEATS4, YIF1B, YIPF2, YIPF3, YIPF5, YIPF6, YJU2, YJU2B, YKT6, YME1L1, YOD1, YPEL1, YPEL3, YPEL3-DT, YPEL4, YPEL5,
YRDC, YTHDC1, YTHDC2, YTHDF1, YTHDF2, YTHDF3, YWHAB, YWHAE, YWHAEP7, YWHAG, YWHAH, YWHAQ, YWHAZ, YY1AP1, Y_RNA, Z82244.2, Z93930.2, Z93930.3, Z94721.1, Z97653.1, Z98752.4, Z99572.1, Z99774.1, ZACN, ZBBX,
ZBED11, ZBED5, ZBED5-AS1, ZBED6, ZBED8, ZBED8L, ZBP1, ZBTB10, ZBTB11, ZBTB12, ZBTB14, ZBTB17, ZBTB18, ZBTB2, ZBTB20, ZBTB21, ZBTB26, ZBTB33, ZBTB34, ZBTB35, ZBTB37, ZBTB38, ZBTB4, ZBTB40, ZBTB41,
ZBTB42, ZBTB43, ZBTB45, ZBTB48, ZBTB5, ZBTB7A, ZBTB9, ZC2HC1C, ZC3H10, ZC3H11A, ZC3H12A, ZC3H12C, ZC3H13, ZC3H15, ZC3H18, ZC3H3, ZC3H4, ZC3H6, ZC3H7A, ZC3H8, ZC3HC1, ZCCHC17, ZCCHC2, ZCCHC4, ZCCHC7,
ZCCHC8, ZCCHC9, ZCWPW1, ZCWPW2, ZDHHC1, ZDHHC14, ZDHHC17, ZDHHC18, ZDHHC3, ZDHHC4, ZDHHC5, ZDHHC7, ZDHHC8, ZEB2, ZEB2-AS1, ZER1, ZFAND2A, ZFAND2A-DT, ZFAND2B, ZFAND3, ZFAND3-DT, ZFAND4, ZFAND5, ZFAND6, ZFAS1,
ZFAT, ZFHX2, ZFP36, ZFP36L1, ZFP36L2, ZFP62, ZFP64, ZFP69B, ZFP90, ZFPL1, ZFR, ZFR2, ZFTRAF1, ZFYVE1, ZFYVE26, ZFYVE27, ZFYVE28, ZGPAT, ZGRF1, ZHX1, ZHX1-C8orf76, ZHX3, ZIK1, ZKSCAN1, ZKSCAN2,
ZKSCAN2-DT, ZKSCAN3, ZKSCAN4, ZKSCAN5, ZMAT2, ZMIZ1, ZMIZ1-AS1, ZMIZ2, ZMPSTE24, ZMYM4, ZMYND11, ZMYND8, ZNF101, ZNF106, ZNF112, ZNF12, ZNF121, ZNF133, ZNF134, ZNF136, ZNF140, ZNF142, ZNF143, ZNF143-AS1, ZNF146,
ZNF148, ZNF16, ZNF160, ZNF165, ZNF169, ZNF17, ZNF175, ZNF180, ZNF181, ZNF182, ZNF184, ZNF189, ZNF19, ZNF2, ZNF200, ZNF202, ZNF205, ZNF207, ZNF211, ZNF212, ZNF213, ZNF213-AS1, ZNF217, ZNF22-AS1, ZNF221,
ZNF222, ZNF223, ZNF225, ZNF225-AS1, ZNF226, ZNF227, ZNF23, ZNF232, ZNF232-AS1, ZNF236-DT, ZNF239, ZNF24, ZNF248, ZNF25, ZNF25-DT, ZNF250, ZNF251, ZNF252P, ZNF253, ZNF256, ZNF26, ZNF260, ZNF263, ZNF266, ZNF268,
ZNF271P, ZNF274, ZNF276, ZNF277, ZNF280B, ZNF280C, ZNF280D, ZNF282, ZNF283, ZNF285, ZNF286A, ZNF292, ZNF3, ZNF300, ZNF304, ZNF316, ZNF318, ZNF319, ZNF32, ZNF322, ZNF324, ZNF326, ZNF329, ZNF331, ZNF334,
ZNF335, ZNF337, ZNF34, ZNF341, ZNF341-AS1, ZNF343, ZNF35, ZNF350, ZNF354A, ZNF354B, ZNF367, ZNF37A, ZNF384, ZNF385A, ZNF391, ZNF397, ZNF398, ZNF408, ZNF410, ZNF414, ZNF416, ZNF417, ZNF419, ZNF420, ZNF425,
ZNF426, ZNF426-DT, ZNF428, ZNF436, ZNF436-AS1, ZNF438, ZNF44, ZNF443, ZNF444, ZNF446, ZNF449, ZNF45, ZNF451, ZNF460, ZNF460-AS1, ZNF461, ZNF48, ZNF487, ZNF490, ZNF493, ZNF496, ZNF497, ZNF500, ZNF501, ZNF502,
ZNF506, ZNF507, ZNF510, ZNF511, ZNF511-PRAP1, ZNF512, ZNF513, ZNF514, ZNF518A, ZNF518B, ZNF524, ZNF528, ZNF528-AS1, ZNF529, ZNF529-AS1, ZNF530, ZNF532, ZNF544, ZNF547, ZNF548, ZNF549, ZNF550, ZNF551, ZNF552, ZNF554,
ZNF555, ZNF556, ZNF561, ZNF561-AS1, ZNF564, ZNF565, ZNF566, ZNF567, ZNF568, ZNF569, ZNF56P, ZNF570, ZNF572, ZNF574, ZNF576, ZNF579, ZNF580, ZNF581, ZNF582, ZNF582-DT, ZNF583, ZNF584, ZNF585A, ZNF586, ZNF587,
ZNF587B, ZNF592, ZNF593, ZNF594-DT, ZNF596, ZNF598, ZNF599, ZNF605, ZNF606, ZNF606-AS1, ZNF607, ZNF608, ZNF609, ZNF610, ZNF614, ZNF615, ZNF621, ZNF622, ZNF627, ZNF628, ZNF629, ZNF638, ZNF639, ZNF644, ZNF646,
ZNF652-AS1, ZNF653, ZNF654, ZNF66, ZNF668, ZNF671, ZNF672, ZNF674, ZNF674-AS1, ZNF688, ZNF689, ZNF691, ZNF691-DT, ZNF692, ZNF692-DT, ZNF695, ZNF696, ZNF697, ZNF699, ZNF7, ZNF704, ZNF706, ZNF721, ZNF737, ZNF740,
ZNF746, ZNF747, ZNF747-DT, ZNF749, ZNF75A, ZNF75D, ZNF76, ZNF764, ZNF767P, ZNF768, ZNF770, ZNF772, ZNF773, ZNF774, ZNF775, ZNF775-AS1, ZNF780A, ZNF782, ZNF784, ZNF785, ZNF786, ZNF787, ZNF789, ZNF8, ZNF8-DT,
ZNF8-ERVK3-1, ZNF805, ZNF821, ZNF823, ZNF827, ZNF829, ZNF830, ZNF839, ZNF84, ZNF84-DT, ZNF843, ZNF844, ZNF850, ZNF850-DT, ZNF852, ZNF862, ZNF875, ZNF892, ZNF91, ZNFX1, ZNHIT1, ZNHIT2, ZNHIT3, ZNRD2, ZNRF1,
ZNRF2, ZNRF3-AS1, ZPBP2, ZPLD2P, ZRANB2, ZRANB2-DT, ZRANB3, ZSCAN12, ZSCAN16, ZSCAN16-AS1, ZSCAN20, ZSCAN25, ZSCAN29, ZSCAN30, ZSCAN31, ZSCAN9, ZSWIM5, ZSWIM6, ZSWIM7, ZWILCH, ZYG11A, ZYX, ZZEF1, ZZZ3
